GO Biological Process 2018
Organism: Caenorhabditis elegans
Source: WormEnrichr
Each entry lists genes annotated to a Gene Ontology biological process.

ric-7, unc-31, pkc-1, cex-2, aex-6, cex-1, rbf-1, C56C10.9 (calcium ion regulated exocytosis (GO:0017156))
rfp-1, arv-1, spl-1, C14H10.3, spl-3, spl-2, agmo-1 (membrane lipid metabolic process (GO:0006643))
nepr-1, ZK945.8, F55C10.5, ensa-1, C07H6.2, sut-6, szy-2, lem-4 (regulation of protein dephosphorylation (GO:0035304))
Y67H2A.7, ymel-1, mppa-1, spg-7, immp-1, immp-2 (mitochondrial protein processing (GO:0034982))
rod-1, zyg-1, gen-1, xpg-1, spdl-1 (positive regulation of mitotic cell cycle spindle assembly checkpoint (GO:0090267))
plx-1, unc-53, mnm-2, unc-5, dlk-1, zag-1, unc-73, plx-2 (positive regulation of axonogenesis (GO:0050772))
thoc-5, ceh-28, thoc-1, ceh-24, sig-7 (regulation of DNA-templated transcription, elongation (GO:0032784))
hipr-1, clic-1, Y18D10A.22, fcho-1, tag-138 (clathrin coat assembly (GO:0048268))
pdfr-1, plc-1, cas-1, Y65B4A.4, cas-2 (regulation of adenylate cyclase activity (GO:0045761))
eat-4, vglu-2, vglu-3, unc-47, cat-1, snf-6 (neurotransmitter transport (GO:0006836))
hxk-3, daf-16, daf-2, hxk-2, hxk-1 (glucose homeostasis (GO:0042593))
wts-1, sma-4, sma-3, sma-1, dbl-1, egl-4 (regulation of organ growth (GO:0046620))
vps-18, lst-4, snx-1, rab-7, snx-6 (phagosome-lysosome fusion (GO:0090385))
cid-1, pnpt-1, cpsf-2, suf-1, cids-1, cids-2, C08F8.2 (RNA 3'-end processing (GO:0031123))
grdn-1, plx-1, kpc-1, plx-2, twf-2 (positive regulation of neuron projection development (GO:0010976))
tnt-4, tnt-2, sgn-1, tnt-3, mup-2 (heart contraction (GO:0060047))
gba-1, gba-3, gba-2, gba-4, gana-1 (glycosylceramide catabolic process (GO:0046477))
unc-22, ccb-1, tnt-4, tnt-2, tnt-3, mup-2 (striated muscle contraction (GO:0006941))
sur-7, hizr-1, natc-1, haly-1, ttm-1, cdf-1, cdf-2 (response to zinc ion (GO:0010043))
psme-3, xpb-1, cdc-14, npp-19, npp-7, npp-8, cand-1 (regulation of mitotic cell cycle phase transition (GO:1901990))
ace-2, ace-1, cho-1, cha-1, ace-3 (acetylcholine metabolic process (GO:0008291))
acr-3, acr-12, acr-2, unc-38, unc-63 (calcium ion import into cytosol (GO:1902656))
acr-3, acr-12, acr-2, itr-1, unc-38, unc-68, unc-63 (calcium ion transmembrane import into cytosol (GO:0097553))
dpy-28, act-2, capg-1, dpy-26, cyb-3, plk-1 (meiosis II (GO:0007135))
rund-1, egl-30, gsa-1, dgk-1, aex-4, aex-5, aex-2, acy-1 (regulation of excretion (GO:0044062))
kin-2, gcy-32, acy-4, acy-3, gcy-35, gcy-34, gcy-37, gcy-36 (cyclic-nucleotide-mediated signaling (GO:0019935))
ric-8, kin-2, let-754, let-607, gsa-1, acy-3, pde-1 (regulation of protein kinase C signaling (GO:0090036))
fog-2, kin-1, pam-1, oma-2, acy-4, oma-1, gsa-1 (positive regulation of cell maturation (GO:1903431))
add-2, add-1, eps-8, cap-1, gsnl-1, cap-2, twf-2, unc-94 (actin filament capping (GO:0051693))
aex-1, exp-1, pbo-4, pbo-5, aex-5, aex-2, aex-3 (regulation of intestinal lipid absorption (GO:1904729))
aex-1, exp-1, pbo-4, pbo-5, aex-5, aex-2, aex-3 (positive regulation of intestinal absorption (GO:1904480))
aex-1, exp-1, pbo-4, pbo-5, nhx-2, aex-5, aex-2, aex-3 (positive regulation of lipid transport (GO:0032370))
ced-13, msh-2, cep-1, akt-1, uri-1, rad-51 (intrinsic apoptotic signaling pathway by p53 class mediator (GO:0072332))
mtrr-1, sup-18, kmo-2, mel-32, kmo-1, alh-8 (alpha-amino acid metabolic process (GO:1901605))
dhp-2, umps-1, dhp-1, upp-1, alh-8, pyr-1 (pyrimidine nucleobase metabolic process (GO:0006206))
ama-1, elpc-1, ckk-1, ash-2, T24G10.2, pyp-1, sig-7 (nucleic acid-templated transcription (GO:0097659))
rbr-2, jmjd-2, spr-5, amx-1, jmjc-1, jmjd-3.1, jmjd-1.2 (histone lysine demethylation (GO:0070076))
frk-1, cki-1, strd-1, let-653, pig-1, csp-3, apr-1, daf-5 (negative regulation of developmental process (GO:0051093))
aqp-7, aqp-6, aqp-4, aqp-3, aqp-2 (fluid transport (GO:0042044))
pat-3, ark-1, sft-4, dpy-22, tln-1, pat-2 (negative regulation of ERBB signaling pathway (GO:1901185))
